Disease: hydrolethalus syndrome
Species: Caenorhabditis elegans
Database: Alliance of Genome Resources disease annotations
Description: A syndrome characterized by multiple fetal developmental defects including polydactyly and central nervous system malformations that results from a single amino acid mutation of D211G of the HYLS1 gene which plays a central role in cilia formation.
Identifier: DOID:0050779
Synonyms: Salonen-Herva-Norio syndrome
Parent terms: is a autosomal recessive disease; is a hydrocephalus; is a polydactyly; is a congenital heart disease; is a syndrome; is a Congenital Hand Deformities
Child terms with annotated genes: hydrolethalus syndrome 1 (1)
Evidence codes: IEA electronic annotation; IMP mutant phenotype

Associated genes (1):
- hyls-1 (Centriolar and ciliogenesis-associated protein hyls-1;Hydrolethalus syndrome protein 1 homolog): implicated via orthology, IEA based on HYLS1 (Hsa) | implicated, IMP (tm3067) PMID:19656802
